CD40 receptor binding
Sus scrofa, Gene Ontology annotations

Binding to CD40, a receptor found on the surface of all B-lymphocytes.

Identifier: GO:0005174
Parent terms: is a tumor necrosis factor receptor superfamily binding
Aspect: molecular function
Evidence codes: IEA electronic annotation; ISS sequence or structural similarity

Genes annotated directly (2):
- CD40LG (CD40 ligand): enables, IEA; ISS
- TRAF2 (TNF receptor associated factor 2): enables, IEA
